# mesorchium

Organism: Mus musculus
Source: Alliance of Genome Resources curated wild-type expression
Aspect: anatomical structure

Genes expressed here (10):
- Cdon (cell adhesion associated, oncogene regulated): (TS25, RNA in situ) PMID:10974670
- Enpep (glutamyl aminopeptidase): (TS21, RNA in situ)
- Igfbp2 (insulin-like growth factor binding protein 2): (TS21, RNA in situ)
- Lhx1 (LIM homeobox protein 1): (TS23, RNA in situ)
- Lrrn4 (leucine rich repeat neuronal 4): (TS21, RNA in situ)
- Ltbp1 (latent transforming growth factor beta binding protein 1): (TS23, RNA in situ)
- Maf (MAF bZIP transcription factor): (TS21, RNA in situ)
- Smad6 (SMAD family member 6): (TS21, RNA in situ) PMID:11231077
- Smarcd1 (SWI/SNF related BAF chromatin remodeling complex subunit D1): (TS20, RNA in situ)
- Wt1 (WT1 transcription factor): (TS23, RNA in situ) PMID:8382938

Identifier: EMAPA:17971
Parent terms: is a male associated reproductive structure; part of male reproductive system
